Organism: Drosophila melanogaster
Source: FlyBase phenotype annotations (phenotypic class, or the anatomical structure affected)

Genes whose perturbation gives this phenotype (2):
- Pcl (Polycomblike): Pcl<3> PMID:6813190; Pcl<1> PMID:6813190
- Ubx (Ultrabithorax): Ubx<1> (somatic clone) PMID:6961417; Ubx<pbx-1> (somatic clone) PMID:28305286

Phenotype: metathoracic leg posterior compartment
The posterior compartment of the adult metathoracic leg.
Identifier: FBbt:00111614
Parent terms: is a leg posterior compartment; part of metathoracic leg
